Organism: Mus musculus
Source: miEAA, miRPathDB GO Biological process mature

microRNAs (3):
- mmu-miR-151-5p
- mmu-miR-16-5p
- mmu-miR-1912-3p

microRNA set: positive regulation of cation channel activity
